Organism: Homo sapiens
Source: Probes & Drugs

Targets (5):
- PTPRB (protein tyrosine phosphatase receptor type B): biochemical pActivity 4.96
- PTPRE (protein tyrosine phosphatase receptor type E): biochemical pActivity 4.7
- PTPRC (protein tyrosine phosphatase receptor type C): biochemical pActivity 4.28
- PTPN2 (protein tyrosine phosphatase non-receptor type 2): biochemical pActivity 4.85
- PTPN1 (protein tyrosine phosphatase non-receptor type 1): biochemical pActivity 4.85

Compound: PD007383
